D-xylulokinase activity
Sus scrofa, Gene Ontology annotations

Catalysis of the reaction: D-xylulose + ATP = D-xylulose 5-phosphate + ADP + H+.

Identifier: GO:0004856
Parent terms: is a phosphotransferase activity, alcohol group as acceptor; is a carbohydrate kinase activity
Aspect: molecular function
Evidence codes: IBA biological aspect of ancestor; IEA electronic annotation

Genes annotated directly (1):
- XYLB (xylulokinase): enables, IEA; IBA
